# Bryostatin 1

Organism: Homo sapiens
Source: Probes & Drugs

Targets (4):
- PRKCE (protein kinase C epsilon): biochemical pActivity 9.62
- PRKCA (protein kinase C alpha): biochemical pActivity 9.14
- PRKCD (protein kinase C delta): biochemical pActivity 9.59
- PRKCB (protein kinase C beta): biochemical pActivity 9.38
